# RNA polymerase II transcription initiation surveillance

Organism: Canis lupus familiaris
Source: Gene Ontology annotations
Aspect: biological process
Evidence codes: IBA biological aspect of ancestor; IEA electronic annotation

A process that promotes premature RNA polymerase II transcription termination of transcripts that are unfavorably configured for transcriptional elongation by releasing RNA polymerase II from bound DNA or promoting RNA polymerase II degradation.

Genes annotated directly (2):
- INTS1 (integrator complex subunit 1): involved in, IBA; IEA
- INTS7 (integrator complex subunit 7): involved in, IBA; IEA

Genes annotated directly: involved in, IEA (10):
- INTS9 (integrator complex subunit 9)
- INTS5 (integrator complex subunit 5)
- INTS14 (integrator complex subunit 14)
- INTS13 (integrator complex subunit 13)
- INTS11 (integrator complex subunit 11)
- PPP2CA (protein phosphatase 2 catalytic subunit alpha)
- INTS3 (integrator complex subunit 3)
- INTS8 (integrator complex subunit 8)
- INTS12 (integrator complex subunit 12)
- INTS15 (integrator complex subunit 15)

Genes annotated directly: involved in, IBA (4):
A0A8I3N710, INTS2, A0A8I3N2N4, A0A8I3P2I6

Identifier: GO:0160240
Parent terms: is a nuclear RNA surveillance; part of transcription initiation at RNA polymerase II promoter
